# EXOSC1

Organism: Homo sapiens
Source: miEAA, miRTarBase mature

microRNAs (3):
- hsa-miR-222-3p
- hsa-miR-24-3p
- hsa-miR-342-3p
